# toxic substance binding

Organism: Xenopus tropicalis
Source: Gene Ontology annotations
Aspect: molecular function
Evidence codes: IBA biological aspect of ancestor; IEA electronic annotation

Binding to a toxic substance, a poisonous substance that causes damage to biological systems.

Genes annotated directly (1):
- tmem181 (transmembrane protein 181): enables, IEA; IBA

Identifier: GO:0015643
Parent terms: is a binding
